Organism: Homo sapiens
Source: ENCORI (starBase), predicted sites supported by Argonaute CLIP-seq

Targets (1902):
AAK1, ABCA2, ABCB8, ABCC9, ABCF2, ABHD14B, ABHD2, ABHD6, ABI3BP, ABL1, ABL2, AC007040.2, AC010132.3, AC011511.4, AC026954.2, AC068831.6, AC073508.2, AC092143.1, AC093525.2, AC106886.5, AC124312.1, AC132217.2, AC139530.2, AC244197.3, ACAD9,
ACAP2, ACHE, ACP1, ACTMAP, ACTN4, ACTR1A, ACTR1B, ACVR1B, ACVR2A, ACVR2B, ACVRL1, ADAM19, ADAMTS19, ADAP1, ADCY9, ADD1, ADGRG1, ADGRL1, ADGRL3, ADI1, ADISSP, ADM, ADM2, ADRM1, AEN,
AFAP1, AGAP3, AGFG2, AGO1, AGRN, AHCY, AHCYL1, AHDC1, AHNAK, AHRR, AIF1L, AJUBA, AK4, AKAP1, AKAP10, AKAP11, AKAP13, AKAP8, AKT1, AKT1S1, AL022238.3, AL157935.2, AL591806.2, ALDH6A1, ALG10,
ALG10B, ALG12, ALPK3, ALPL, ALPP, AMMECR1L, AMOTL2, AMPD2, ANGEL1, ANKH, ANKRD13B, ANKRD33B, ANKRD40, ANKRD52, ANKRD54, ANO10, ANP32B, ANXA11, AP000350.4, AP000944.5, AP001267.5, AP001931.2, AP1B1, AP1M1, AP2A1,
AP2B1, AP2M1, AP3S1, AP3S2, APAF1, APC2, APH1A, APLN, APPBP2, APTX, AQP1, ARAF, ARF1, ARF3, ARFGEF1, ARHGAP1, ARHGAP23, ARHGAP29, ARHGAP32, ARHGAP35, ARHGAP5, ARHGDIA, ARHGDIB, ARHGEF12, ARHGEF7,
ARID1A, ARK2C, ARK2N, ARL10, ARL2BP, ARL4C, ARL4D, ARL5B, ARL8A, ARMC5, ARNT2, ARPC2, ARPIN-AP3S2, ARPP19, ARV1, ASAP1, ASH1L, ASIC1, ASTN1, ASXL2, ATE1, ATF7, ATG13, ATG16L1, ATL2,
ATN1, ATOSB, ATP11A, ATP13A1, ATP1A1, ATP1A3, ATP1B2, ATP2A2, ATP2B1, ATP2B4, ATP5MF, ATP5MG, ATP6AP1, ATP6V0A1, ATP6V0C, ATP6V1C1, ATP6V1E1, ATP8B1, ATP9A, ATPAF1, ATRN, ATXN1, ATXN1L, ATXN2L, ATXN3,
ATXN7L3, ATXN7L3B, AURKB, AXL, B4GALT1, B4GALT5, BACE2, BAHCC1, BAHD1, BAK1, BAP1, BAZ1B, BAZ2A, BBC3, BCAM, BCAT1, BCCIP, BCKDK, BCL2L1, BCL2L11, BCL2L2-PABPN1, BCL7A, BCL9, BCL9L, BCORL1,
BEND3, BEND7, BET1L, BGN, BHLHE40, BHLHE41, BICD1, BICD2, BICRA, BLOC1S5-TXNDC5, BMF, BMP1, BMP2, BMPR2, BRD1, BRI3BP, BRK1, BRPF3, BRWD1, BSCL2, BSDC1, BSG, BSN, BTBD2, BTN3A2,
BX255925.3, C11orf21, C11orf86, C12orf43, C19orf12, C19orf25, C1QTNF5, C3orf52, CABLES2, CACUL1, CALM3, CALR, CAMK2N1, CAMK2N2, CAMTA2, CANT1, CAPN15, CAPN5, CAPNS1, CAPZB, CARD10, CARM1, CASC3, CASP2, CASZ1,
CAVIN1, CBFA2T3, CBFB, CBL, CBLB, CBLN2, CBX5, CBX6, CBX7, CCDC117, CCDC97, CCN2, CCND2, CCNJL, CD151, CD248, CD276, CD44, CD48, CD55, CD74, CD93, CD99L2, CDC25A, CDC25B,
CDC34, CDC42, CDC42BPB, CDC42EP1, CDC42EP2, CDC42EP4, CDC50B, CDCP1, CDH5, CDHR5, CDIPT, CDK16, CDK18, CDK19, CDK2AP1, CDK2AP2, CDK4, CDK5R1, CDK9, CDKN2A, CDKN2B, CDS2, CDYL2, CEACAM19, CEBPA,
CEBPB, CELF1, CELSR2, CEMIP2, CEND1, CENPB, CENPL, CEP170B, CERS5, CERS6, CFL1, CFL2, CGN, CHCHD10, CHD3, CHD7, CHERP, CHMP1A, CHPF, CHRAC1, CHST1, CHTF8, CIAPIN1, CILP, CISH,
CITED2, CITED4, CKB, CLASP1, CLCN5, CLEC11A, CLEC16A, CLIP3, CLSTN1, CLSTN2, CLUH, CMIP, CMTM4, CNN2, CNNM3, CNNM4, CNOT1, CNOT12, CNPY4, CNTN2, COA4, COL12A1, COL1A1, COL2A1, COL4A5,
COL4A6, COL5A1, COL6A1, COL6A2, COLEC12, COLQ, COPG1, COPS8, COQ7, CORO2B, COTL1, COX6B1, COX8A, CPNE1, CPSF1, CPSF7, CPT1A, CRABP2, CRACR2B, CREB1, CREB3L1, CREB3L2, CREB5, CREBBP, CRIP2,
CRMP1, CRTC2, CRTC3, CS, CSF1, CSF3, CSK, CSNK1E, CSNK1G1, CSNK2A1, CSRNP1, CSRP1, CST3, CTCF, CTDSP1, CTDSP2, CTNNA1, CTNNBIP1, CTNND1, CTSD, CTSS, CTXN1, CUX1, CXADR, CXXC1,
CYB561A3, CYB561D1, CYB5R3, CYBRD1, CYFIP2, CYTH3, CZIB, D2HGDH, DAB2IP, DAG1, DAP, DBN1, DBNL, DCAF12, DCAF15, DCAF16, DCAF7, DCK, DCN, DCP1A, DCTN1, DCTN3, DDA1, DDAH1, DDIAS,
DDX17, DDX39A, DDX3Y, DDX6, DENND11, DENND1A, DENND2B, DENND4B, DENR, DERPC, DGKD, DGKZ, DHCR24, DHFR, DIAPH1, DIDO1, DIP2B, DIRAS1, DLC1, DLG4, DLG5, DLX2, DLX3, DMWD, DMXL2,
DNAAF5, DNAJC13, DNAJC6, DNMBP, DNMT1, DOC2A, DOCK5, DOT1L, DPF2, DPY19L1, DPYSL2, DPYSL4, DPYSL5, DRG2, DUSP3, DUSP4, DVL1, DVL3, DYNC1LI2, DYNLL2, DYNLRB1, DYRK2, E2F1, E2F2, E2F4,
EAF1, EDEM1, EDN1, EEF2K, EEFSEC, EEIG1, EEIG2, EEPD1, EFHD2, EFNA1, EFNA3, EFNA5, EFNB1, EGFL7, EGR1, EHD1, EHD2, EHD3, EIF2AK2, EIF2B1, EIF2S2, EIF2S3, EIF3A, EIF3B, EIF4E2,
EIF4EBP2, EIF5A, ELAPOR1, ELAPOR2, ELFN2, ELK4, ELL, ELL2, ELMO1, ELOA, ELOVL1, EMILIN1, EN1, EN2, ENO1, ENTPD6, EP400, EPAS1, EPB41L1, EPN1, ERBB3, ERF, ERFE, ERG, ERG28,
ERGIC1, ERI3, ERO1A, ERRFI1, ESAM, ESRP2, ESYT2, ETV3, EVC, EVI5L, EXOC8, EXTL3, EYA3, F11R, F2R, FADS2, FAF1, FAF2, FAIM2, FAM117A, FAM117B, FAM131A, FAM167A, FAM168B, FAM171B,
FAM193A, FAM193B, FAM219A, FAM222A, FAM222B, FAM234A, FAM43A, FAM53B, FAM8A1, FARP1, FAS, FASN, FAU, FBLN1, FBRS, FBXL17, FBXL19, FBXL2, FBXL20, FBXO17, FBXO34, FBXO46, FBXW2, FGD5, FGFR1,
FGFR3, FHL1, FIGN, FJX1, FKBP1A, FKBP8, FKBP9, FLNA, FLNB, FLNC, FLOT2, FLRT2, FLT4, FMNL1, FMNL2, FMNL3, FN1, FNBP1, FNDC10, FOSL1, FOSL2, FOXK1, FOXK2, FOXL2, FOXO3,
FOXP4, FOXRED2, FRAT2, FRMD6, FSCN1, FSTL1, FTSJ3, FURIN, FXYD6, FYCO1, FYN, FYTTD1, FZD5, FZD7, G6PD, GABARAPL1, GALNT10, GALNT17, GALNT4, GANAB, GAPDH, GAS7, GATA2, GATAD2B, GATD1,
GBF1, GCN1, GDAP2, GDI1, GET3, GFAP, GIGYF1, GINS1, GINS3, GIPC1, GIT1, GK5, GLB1, GLCCI1, GLE1, GLIPR2, GLRX3, GLRX5, GLUL, GLYR1, GMEB2, GNA12, GNAS, GNB1, GNG12,
GNG13, GNPTAB, GOLGA1, GOLGA2, GOLGA3, GOLPH3L, GOSR2, GPC1, GPC4, GPCPD1, GPM6B, GPR157, GPR173, GPR176, GPR4, GPS1, GPS2, GPSM1, GPX7, GRAMD1B, GRB2, GRIN1, GRIN2D, GRINA, GRK2,
GRK3, GRPEL2, GRWD1, GSE1, GSK3A, GSR, GTF3C4, GTPBP2, GUCY1A1, GYS1, H1-0, H1-10, H2AZ2, H2BC15, H2BC21, H2BC5, HACD3, HACL1, HACL2, HAPSTR1, HAUS5, HAX1, HCFC1, HDAC2, HDAC7,
HDGF, HDGFL3, HEATR1, HEG1, HELZ2, HIC1, HIC2, HID1, HIF1AN, HIF3A, HIP1, HIP1R, HIPK1, HIPK3, HK1, HLA-C, HM13, HMG20A, HMG20B, HMGA1, HMGA2, HMGXB4, HNF4A, HNF4G, HNRNPA2B1,
HNRNPK, HNRNPUL1, HNRNPUL2-BSCL2, HOXA4, HOXB2, HOXB8, HOXB9, HOXC11, HOXC4, HOXC8, HOXD11, HP1BP3, HPCA, HPS1, HSF1, HSP90AB1, HSPB1, HSPB6, HSPB7, HSPG2, HUS1, HUWE1, HYOU1, ICAM1, ICMT,
ID2, ID3, IDS, IFFO2, IFNAR1, IGF1R, IGF2, IGF2BP1, IGFBP5, IKZF2, IL6R, ILRUN, IMP4, IMPDH1, INF2, INO80E, INPP5B, INPP5D, INPPL1, INTS2, IP6K2, IPCEF1, IPO9, IQSEC1, IQSEC2,
IREB2, IRF2BP1, IRGQ, IRS1, ISCA1, ISCU, IST1, ITFG1, ITGA3, ITGA5, ITGB2, ITGB4, ITM2B, ITM2C, ITPKB, ITPR3, ITPRIP, JADE2, JCAD, JDP2, JMJD4, JMJD8, JPH4, JUP, KAT6A,
KCNC3, KCNC4, KCNK1, KCNK5, KCNQ5, KCTD12, KCTD15, KCTD17, KDELR1, KDM2A, KDM3B, KDM4A, KDM4B, KDM5B, KDM6B, KDM7A, KHDRBS1, KHSRP, KIAA1217, KIAA1671, KIF21B, KIF3C, KIF5A, KIFBP, KLC2,
KLF13, KLF16, KLF2, KLF7, KLHDC3, KLHL18, KLHL21, KLHL3, KMT2A, KMT2D, KMT5A, KPNA4, KPNA6, KPNB1, KRT7, KRT8, KSR2, L1CAM, LAMC1, LAMTOR1, LARP1, LARP4, LASP1, LATS1, LCLAT1,
LDLR, LDLRAD2, LDOC1, LEPROT, LFNG, LGALS3BP, LHX6, LIMD1, LIMK1, LIN7A, LINGO1, LIPG, LIX1L, LMAN2L, LMNA, LONRF3, LOXL2, LPAR3, LRATD2, LRCH1, LRCH4, LRP10, LRP6, LRP8, LRRC20,
LRRC8A, LSM12, LSM7, LTBP3, LUZP1, LY6E, LYPD3, LYPLA2, LYRM4, LYSMD1, LZTS3, M6PR, MACF1, MAF, MAF1, MAFF, MAFG, MAFK, MAML1, MAN2C1, MAP1A, MAP1B, MAP1LC3B, MAP2K3, MAP2K7,
MAP3K1, MAP3K12, MAP3K9, MAP4K4, MAPK11, MAPK1IP1L, MAPK3, MAPKAP1, MAPKAPK2, MAPKAPK3, MAPRE2, MARCHF9, MARCKSL1, MAT2A, MAU2, MAVS, MAZ, MBD1, MBD6, MC1R, MCL1, MCM4, MCM5, MCRIP1, MDK,
MDM4, MEA1, MECP2, MED15, MED29, MED8, MEF2D, MEIS1, MESD, MET, MEX3A, MFN2, MFRP, MFSD12, MGAT3, MGAT4A, MGLL, MIA3, MID1IP1, MIDEAS, MIDN, MIER2, MIF, MINK1, MKI67,
MKNK2, MLEC, MLF2, MLLT1, MLPH, MLXIP, MMP14, MMP2, MMS19, MN1, MNT, MOBP, MOCS2, MORC2, MPDZ, MPST, MPV17, MPZ, MPZL1, MRAS, MRGBP, MRPL30, MRPL4, MRPL49, MRPS18A,
MRTFA, MRTFB, MSI1, MSI2, MSN, MTA1, MTA3, MTAP, MTCH1, MTCL2, MTMR1, MTR, MTSS2, MUL1, MXD4, MYADM, MYCT1, MYH9, MYL12B, MYL9, MYLK, MYO18A, MYO1C, MYO9A, MYORG,
MYPOP, MYT1L, N4BP1, NAA50, NAA60, NAB1, NACC1, NACC2, NAF1, NALF2, NANOS1, NAP1L4, NAPA, NARS1, NBEAL2, NBR1, NCBP3, NCKAP5L, NCKIPSD, NCOA3, NCOA7, NCOR2, NCS1, NCSTN, NDOR1,
NDST1, NDUFB11, NECAP1, NECTIN1, NECTIN2, NEDD4, NEDD4L, NEIL2, NEK9, NEMP1, NES, NF2, NFASC, NFAT5, NFATC3, NFE2L1, NFIA, NFIB, NFIC, NFIX, NFYC, NHEJ1, NHERF1, NHERF2, NHLRC2,
NHP2, NID1, NIN, NIPA1, NIPSNAP2, NKAIN1, NKAIN2, NKD1, NKIRAS2, NMT1, NOL4L, NOTCH1, NOTCH2, NOTCH3, NOVA2, NPDC1, NPLOC4, NPTX1, NPTXR, NR6A1, NRARP, NRGN, NRIP1, NSD2, NSD3,
NSMF, NTM, NTRK2, NTSR1, NUAK2, NUDCD3, NUDT16, NUDT21, NUDT3, NUDT8, NUMBL, NUP153, NUP98, NXPE3, OAF, OAS3, OAZ2, OCRL, OGA, OGG1, OLFM1, ONECUT1, ONECUT3, OS9, OSBP2,
OSBPL3, OSBPL8, OTUB1, OTUD5, P3H4, P4HB, PA2G4, PABPN1, PACS1, PALM2AKAP2, PAQR8, PATL1, PBX1, PBX3, PCBD1, PCDH1, PCDH11X, PCDH7, PCDHGA1, PCDHGA10, PCDHGA11, PCDHGA12, PCDHGA2, PCDHGA3, PCDHGA4,
PCDHGA5, PCDHGA6, PCDHGA7, PCDHGA8, PCDHGA9, PCDHGB1, PCDHGB2, PCDHGB3, PCDHGB4, PCDHGB5, PCDHGB6, PCDHGB7, PCDHGC3, PCDHGC4, PCDHGC5, PCGF2, PCGF3, PCYT2, PDCD4, PDCD6-AHRR, PDE2A, PDE4B, PDGFA, PDGFB, PDHA1,
PDIA6, PDLIM1, PDLIM5, PDLIM7, PDPN, PDPR, PDXDC1, PDXK, PDXP, PEA15, PEAK1, PEDS1, PEDS1-UBE2V1, PEG10, PELP1, PER1, PEX26, PFKFB2, PFKFB3, PGAM1, PGAP2, PGAP4, PHACTR2, PHAF1, PHB1,
PHC2, PHF12, PHF13, PHF19, PHLDA3, PHYHIP, PIDD1, PIGM, PIGW, PIK3C3, PIK3R1, PIK3R6, PIM3, PINX1, PIP4K2A, PIP5K1C, PITPNA, PITPNM2, PKD1, PKM, PKNOX1, PLAG1, PLAGL2, PLAU, PLD3,
PLEC, PLEKHA6, PLK1, PLOD1, PLP2, PLPP1, PLPP3, PLSCR3, PLXNA1, PLXNA2, PLXNA3, PLXNB1, PLXNB2, PLXND1, PMEPA1, PML, PMM2, PNMA6A, POC1B-GALNT4, PODXL2, POFUT2, POGZ, POLR1D, POLR2A, POLR2E,
POLR3H, POM121, POU2F1, PPARA, PPARD, PPARGC1B, PPDPF, PPIF, PPM1F, PPM1G, PPM1L, PPME1, PPP1CA, PPP1R12A, PPP1R16B, PPP1R9B, PPP3CA, PPP4C, PPP5C, PPP6C, PPP6R1, PPP6R2, PPP6R3, PPTC7, PRC1,
PRCC, PRDM1, PRDM6, PRDX2, PREX1, PRKACA, PRKAR2A, PRKCI, PRKCSH, PRKD3, PRMT2IP, PRR12, PRR13, PRRC1, PRSS8, PRXL2A, PRXL2C, PSAP, PSD3, PSD4, PSMA2, PSMD4, PSMF1, PTBP1, PTBP3,
PTGFRN, PTK2B, PTK7, PTMA, PTMS, PTOV1, PTP4A2, PTPA, PTPN1, PTPN11, PTPRA, PTPRN, PUM1, PVR, PXDC1, PXN, PYGB, PYGO2, QKI, QSER1, QSOX1, R3HDM1, RAB13, RAB1B, RAB22A,
RAB2B, RAB31, RAB35, RAB3D, RAB4A, RAB5C, RAB6B, RAB7A, RAB8A, RABAC1, RAC2, RAC3, RAI1, RALBP1, RALGPS1, RALGPS2, RANBP10, RANBP3, RAP1GAP2, RAP2B, RARG, RASEF, RAVER1, RBM38, RBM42,
RBM47, RBM8A, RBPJ, RBPMS2, RC3H1, RCCD1, RCE1, RCOR1, RDH11, RDX, REEP3, REEP4, REEP5, REPIN1, RER1, RERE, RET, REXO1, RFWD3, RFX1, RGMB, RGP1, RGS5, RHBDD2, RHOA,
RHOB, RHOD, RHOF, RHPN1, RICTOR, RIMS4, RIPOR1, RNASEK, RNF11, RNF144A, RNF157, RNF187, RNF213, RNF220, RNF26, RNF4, RNF40, RNF41, RNF44, RNPEPL1, RNPS1, ROBO4, ROGDI, RORC, RPA1,
RPH3A, RPL23, RPL28, RPL29, RPRD1B, RPS10-NUDT3, RPTOR, RPUSD1, RRAS, RREB1, RRP1B, RTCB, RTF1, RTL6, RTL8C, RTN3, RUBCN, RUSC1, RUSF1, RXRA, RYR2, S100A11, S100PBP, SAE1, SAMD4B,
SAR1B, SARM1, SASS6, SBK1, SBNO1, SCAF1, SCAF11, SCAMP4, SCAMP5, SCARB2, SCD, SCN5A, SCRIB, SCRN1, SDC1, SEC13, SEC14L1, SEC16A, SEC24C, SEL1L, SELENOI, SELENON, SELENOT, SEMA3B, SEMA4B,
SEMA6A, SEPTIN10, SEPTIN11, SEPTIN6, SEPTIN8, SEPTIN9, SERF2, SERINC2, SERPINE1, SERTAD2, SESN2, SESN3, SETD1A, SETD1B, SETD2, SETD7, SF3A1, SF3A3, SF3B3, SFMBT2, SFN, SFPQ, SFXN3, SFXN5, SGSH,
SGSM3, SGTA, SH2B3, SH2D3C, SH3BP2, SH3BP4, SH3BP5L, SH3GL1, SH3GLB2, SH3KBP1, SH3PXD2A, SH3PXD2B, SHANK1, SHANK3, SHE, SHMT1, SHTN1, SIK1, SIK2, SIN3A, SIN3B, SIRPA, SIRT7, SIX5, SKA2,
SKI, SLC11A2, SLC12A4, SLC12A7, SLC12A9, SLC16A2, SLC16A3, SLC17A7, SLC17A9, SLC1A4, SLC1A5, SLC20A2, SLC22A17, SLC22A23, SLC23A2, SLC25A1, SLC25A10, SLC25A19, SLC25A23, SLC25A39, SLC25A44, SLC29A4, SLC2A4RG, SLC35A2, SLC35E2B,
SLC35H1, SLC36A1, SLC38A1, SLC38A7, SLC39A9, SLC43A2, SLC44A2, SLC4A11, SLC66A2, SLC6A15, SLC6A6, SLC6A8, SLC71A2, SLC7A1, SLC7A5, SLC7A6OS, SLC8A2, SLC9A1, SLK, SMAD3, SMAD5, SMAP2, SMARCC2, SMARCE1, SMCR8,
SMG5, SMG6, SMG9, SMIM3, SMOC1, SMPD4, SMURF1, SMYD5, SNRPB, SNRPN, SNTB1, SNTB2, SNW1, SNX30, SOBP, SOD3, SORBS3, SORT1, SOWAHA, SOX12, SOX4, SOX7, SP2, SPARC, SPATA2,
SPATA2L, SPEN, SPHK1, SPIN1, SPIN4, SPINDOC, SPINT1, SPRY1, SPRY4, SPRYD3, SPSB1, SPSB4, SPTAN1, SPTLC2, SPTSSA, SRCAP, SRCIN1, SREBF2, SRF, SRGAP1, SRM, SRSF1, SRSF11, SSBP3, SSU72,
ST13, ST3GAL4, ST6GALNAC6, STARD3, STARD4, STARD7, STAT6, STAU1, STC1, STEAP2, STEAP3, STIM1, STK24, STK32B, STK35, STK39, STMN2, STRIP1, STRN4, STX1A, STX1B, STX2, STX3, SUB1, SUMF2,
SUN2, SUPT16H, SUPT5H, SUSD6, SUV39H1, SUZ12, SYBU, SYN1, SYN2, SYNM, SYNPO2L, SYNRG, SYP, SYT11, SYT7, SZRD1, TAB1, TANC2, TAOK2, TAOK3, TAPT1, TBC1D10B, TBC1D14, TBC1D20, TBC1D22A,
TBC1D24, TBC1D5, TBKBP1, TBR1, TCF3, TCF7L2, TCOF1, TEAD1, TEAD3, TET3, TEX261, TFAP2A, TGFB1, TGFBR3, TGIF2, TGM2, TGOLN2, THBS1, THOC7, THOP1, THRA, THRAP3, THRB, THUMPD3, THY1,
TIAM1, TICAM2, TIGAR, TIMM10, TIMM13, TIMP2, TIMP3, TINAGL1, TK1, TK2, TLE1, TLE3, TLE5, TLN1, TMBIM1, TMBIM6, TMCC3, TMED10, TMED7-TICAM2, TMED9, TMEM120B, TMEM121B, TMEM131, TMEM132A, TMEM143,
TMEM164, TMEM178B, TMEM201, TMEM229B, TMEM256-PLSCR3, TMEM258, TMEM50A, TMEM59L, TMEM80, TMEM97, TNFRSF10B, TNFRSF21, TNFRSF8, TNFSF9, TNKS, TNPO2, TNRC18, TNRC6A, TNRC6B, TNS1, TOB2, TOM1L2, TOMM20, TONSL, TOP3B,
TOR3A, TOR4A, TP53, TP53I11, TP53INP1, TP53INP2, TPD52L2, TPM1, TPM3, TPM4, TPRA1, TPRG1L, TRAF3, TRAK1, TRAM2, TRANK1, TRAP1, TRAPPC14, TRIB1, TRIM14, TRIM3, TRIM33, TRIM35, TRIM4, TRIM41,
TRIM46, TRIM54, TRIM55, TRIM62, TRIM8, TRIO, TRIOBP, TRIP13, TRMT61A, TRPC4AP, TSC1, TSC22D1, TSC22D3, TSC22D4, TSHZ1, TSKU, TSPAN3, TSPAN4, TSPAN9, TSPYL4, TSR1, TSR2, TTC3, TTC7A, TTL,
TTN, TTYH3, TUB, TUBB3, TUBB4A, TULP3, TULP4, TXLNA, TXLNG, TXNDC5, TXNIP, TYK2, UBALD2, UBE2B, UBE2E2, UBE2G1, UBE2M, UBE2Q1, UBE2V1, UBE2Z, UBLCP1, UBQLN1, UBR3, UBR4, UBTF,
UBXN7, UGCG, UGGT1, ULK1, ULK2, UMPS, UNC119B, UQCR11, UQCRC1, URM1, USB1, USF3, USP22, USP54, VAC14, VAMP2, VANGL1, VANGL2, VASP, VAT1, VCL, VDAC2, VDAC3, VGLL4, VMP1,
VPS25, WASF2, WBP1L, WBP2, WDR1, WDR3, WDR6, WDR7, WDR82, WDTC1, WFS1, WIPF2, WIPI2, WNK2, WNK4, WNT5B, WWP2, XIRP1, XYLT2, YBX1, YKT6, YLPM1, YPEL3, YTHDF1, YTHDF3,
YWHAB, YWHAE, YWHAH, YWHAZ, Z83844.2, ZBED4, ZBTB18, ZBTB2, ZBTB20, ZBTB34, ZBTB39, ZBTB4, ZBTB47, ZBTB7A, ZBTB7B, ZC3H4, ZC3H7B, ZC3HAV1, ZCCHC24, ZDHHC21, ZDHHC5, ZDHHC8, ZER1, ZFHX3, ZFP36,
ZFP36L1, ZFP36L2, ZFX, ZHX3, ZIC2, ZKSCAN2, ZKSCAN8, ZMAT2, ZMIZ1, ZMYM3, ZMYND19, ZNF106, ZNF117, ZNF124, ZNF142, ZNF207, ZNF263, ZNF275, ZNF28, ZNF280C, ZNF324, ZNF37A, ZNF385A, ZNF500, ZNF513,
ZNF516, ZNF574, ZNF587, ZNF598, ZNF609, ZNF618, ZNF629, ZNF652, ZNF655, ZNF692, ZNF696, ZNF703, ZNF704, ZNF706, ZNF710, ZNF714, ZNF746, ZNF747, ZNF783, ZNF831, ZNF875, ZPR1, ZSCAN32, ZSWIM1, ZSWIM4,
ZSWIM8, ZYX

microRNA: hsa-miR-541-3p
